Organism: Homo sapiens
Source: Enrichr library Enrichr Users Contributed Lists 2020
Set type: gene lists contributed by users
Resource: https://maayanlab.cloud/Enrichr

Genes (1203):
TMIE, DHCR24, ERRFI1, RAB42, PAK3, TKFC, RAB30, HNRNPA1L2, RPL22L1, FHIT, CERKL, SIK1, NAALAD2, MRPL18, LSM3, IMMP2L, FOXJ1, SDF2L1, SEZ6, HAX1, ITGB8, ADAMTS17, SERPINF1, FUT2BP, BEX1,
FSCN1, RBL2, PER1, CCNL1, RPS13, CDK5RAP1, CNOT8, JUNB, LRFN4, SPATA24, PSMB5, MCTS1, SMN2, HACD1, DYRK3, CNIH2, CDKN1A, CAMK1D, SULT1A4, CX3CL1, LYRM4, PFDN6, SLX1B, PDPR, NXT2,
PDZD7, MRPL52, PPIC, MCL1, UPP2, TMEM60, CCDC3, KLF10, PHLDA1, UQCR11, CABP1, CLK1, TBC1D7, TRAFD1, HSPB8, MAP1B, MMP14, SLIRP, PPM1D, S100A10, ZBED3, CD248, PYGO1, ARTN, SNHG8,
OVCA2, RP9, NT5C1A, VMA12, SFXN3, GNGT2, SREBF2, GPR3, KLHL8, CCDC77, RAB26, ASPSCR1, NOL4, CITED1, MLX, TMEM258, MTX2, GABBR2, TIPARP, PET100, SLC16A7, ZEB2, GPN2, GRM1, CDC20,
TMEM218, GJA1, CXCL12, TST, KCTD20, THRSP, OSTC, GLT8D2, A2M, RAPGEF4, NR4A3, EDIL3, AIFM3, PALM, RPS26P11, STK26, HSPB3, DNMT3A, C1QB, ERBB4, OCM, LSM5, GPNMB, HEXA, FASTK,
HIC1, PSMB9, TAF11, THBS4, SLC2A14, RNF141, EPHX1, FAM167A, ARL6IP4, HNRNPA1L3, NDUFB11, ARF5, LGI2, UQCC3, NFKBIZ, PCDHA8, SNRPC, PTRH1, IZUMO4, RABAC1, CRYL1, PPAN, GRAMD4, TYSND1, TOMM7,
PIGP, NSMCE2, EFCAB12, MRPS5, SNCB, SMIM18, PFDN4, MSRA, GGPS1, SPATA31F3, ROCK2, MAZ, PSTPIP1, UBE2T, PKIG, DBX2, LGALS3, SF3B6, FABP5, DCTD, GADD45G, CACNG4, ANXA2P2, ASPG, TCEAL5,
ZPR1, KCTD12, MEMO1, PPDPF, COXFA4, BPHL, COPS4, TEN1, TMEM70, HDAC8, SMPDL3A, MYOC, FGF13, NRIP1, STARD4, ALDH1A1, NFIC, CKLF, CHCHD1, TIMP4, C3, TAF10, KLF4, SMDT1, PPP3CB,
POP7, RENBP, DYRK1B, SLC16A3, CYBA, FOSL2, ULK2, HSCB, TTC32, REPS2, WDR83, CD44, CLEC2L, SLC39A2, TRIM17, ASS1, DPP3, TBX6, CD7, RAMP3, HPDL, ZNHIT3, DEXI, BRK1, MOXD1,
SEC61A1, CFL1, PIGQ, SNX21, ZSWIM7, RDM1, TMA7B, ITGAM, LCN2, CDC7, LYAR, PRAF2, ZCCHC10, OIP5, EIF2B4, HMBS, MRPL14, CENPU, TMEM176A, ARMCX5-GPRASP2, GLRA3, SAMD10, VIPR1, GZMM, TCF3,
HRK, EBI3, NEFM, NKX6-2, WIZ, UCHL3, IFITM1, TNFSF13, SLC39A7, DYRK2, CCDC85C, GTPBP2, NOG, TTC3, RAB40AL, CTSA, PARD6A, CTNNBIP1, RARS2, NR1H3, PGP, KIF18A, ZCCHC18, KLF2, USF1,
STX1B, MC4R, RPS27, NEURL3, TOM1L2, ASCL1, SLC48A1, MOSPD3, NINJ1, CDC50A, PDZRN4, CCDC28B, CCL17, JMJD7, OAZ3, NR2C2, MAD1L1, MIAT, SF3A2, RAB40A, NGB, NDUFB5, CEBPD, CBX6, EGR1,
CEP85L, UHMK1, AHSA1, HMGN3, ACVR1B, CEP19, CSRNP1, PHF14, OCIAD2, BDH1, PEF1, LONRF2, UQCR10, EFCAB7, CTSZ, IER5, HIRIP3, GRM2, RAB4A, ARL16, CIART, PCDHAC2, CADM2, THOC7, R3HDM4,
RAB11FIP4, CBL, RELN, S100A6, CCDC22, SLC16A2, EGR2, MOK, RASGEF1A, GPR52, LGALS4, PRDX6, LRRC73, CCDC125, RGS5, LAGE3, MGLL, SNHG6, FUT2, MRPL28, FYRD1, TMEM151B, UPRT, PCDHGB4, CLK3,
RPL27, CDC42EP4, NDUFB3, KCNQ4, PRICKLE2, LDLR, RNASE4, UQCRB, CNKSR2, DNAJC9, NABP2, GATAD2B, SPRY4, FOSB, TBC1D22A, WBP1, SOX2, ABI3, FKBP10, CDKL5, CKS1B, PEX5L, NLE1, GGA1, DYNC2LI1,
HDDC2, QTRT1, LIMD2, NCAM2, ZBTB18, TMEM240, VPS37B, RASL11B, FAM135B, TTLL7, SERP1, TMEM134, FBXL12, FGFBP3, COL26A1, MYL6B, UCK2, RPS6KB2, HEG1, SYT5, PRDX2, POLR2L, SGTB, PPP1R35, DUSP5,
FMOD, VWA5B2, ALKBH7, BSN, SPARC, OSTF1, GDF1, CSAD, EYA2, DOLPP1, RPL28, KCNQ3, ATP2A2, PIGV, C1QTNF6, HNRNPA1, FAM110A, PAF1, SUN1, TNFRSF1A, ID1, RCVRN, CBR3, CDH6, LARP7,
ING4, YPEL3, CAPZB, NT5C, KCNG1, LAMTOR3, RFT1, MAP1LC3B2, BTN2A3P, SLC3A2, NDUFB7, MIDN, CUL3, MRPL34, PCDHA6, SPAG9, RFNG, TET3, KLF12, ARC, NME5, NR4A1, POLR2D, RESP18, CSNK1A1,
NAT10, UBE2E3, AK1, TMEM9, TEKT5, NCKAP5L, CEP78, SLC9A6, USB1, PSMD5, GLMN, LBP, UBTD2, MYADM, NHP2, ADRB1, SLC6A13, ELMOD3, KIF1B, TMSB10, SMN1, VPS29, CENPB, LRRC17, RASSF8,
KLHDC3, ABHD14A, SCARA3, PRKCB, IDH2, CUTA, RPS27L, SSR2, BRD2, TREX1, SPTBN4, KCTD13, TAF7, TREM2, SH3PXD2B, HACD3, EIF1B, SNTA1, LIPT2, DNAJB14, FOXF1, RMND5B, POMP, MPZL1, ISG15,
MRPL47, UQCRHL, FOS, NDUFA2, DHRS7B, DPM3, MAP1LC3B, GDF10, F3, TCEAL7, PLD5, CFP, EMG1, LLPH, SUCLG2, CDH15, SMOX, PFDN1, CDR1, C1QL3, DCTPP1, GRN, NPM3, EFHD1, GFPT2,
MGAT5, THPO, PODN, VAMP8, CD164L2, PLK2, C1QTNF4, ABHD10, DUSP23, LNPEP, RPA3, SLC25A14, EFCAB10, ATP2B1, GGCT, ANKRD13B, ARR3, NKAIN2, IER3IP1, DZIP1L, FBXO6, DTX3, IFT20, TNFRSF9, SDR39U1,
HES5, TBATA, SEC61B, HIGD2A, MEGF9, CCDC107, PTCH1, NFIL3, CBR4, PNLDC1, TAB3, DNAL4, HPSE, SC5D, TTYH3, DNAJB1, RGMB, GNPTAB, N4BP2L1, SIRT5, FDX1, DTNA, TOMM6, VAT1, ZKSCAN4,
GADD45A, CXCL9, SCRN1, CDH11, BZW1, RPS6KA2, PVALB, YBX3, MRPS22, TOP2B, CRAT, UPK1A, GREM2, TXNDC11, TMEM33, AP2S1, CD83, SLC25A17, ANAPC16, TMEM53, TENM1, FXYD1, BTN2A1, HIGD2B, DVL2,
LUZP2, TNFRSF18, ITPR1, SRRD, SERPINE2, CCNT1, SHQ1, MARVELD1, TIMM8B, HS3ST3B1, RNF126, SNRPD1, COX7A2P2, OCM2, EPHA4, PPP1R3G, NR4A2, KCTD15, PANTR1, BCKDHB, PCYOX1L, CLEC3B, SOCS2, NNAT, C7,
XYLT1, ROMO1, SPATA33, DDB2, ITGAV, PIPOX, COX18, SHC3, POMC, CCDC124, IQCB1, FSTL1, MT3, PVR, UBXN2A, MPV17L2, TMA16, SHOC2, BMP7, SLC2A1, ANXA2, P4HA3, TIMM10B, CERS5, TMEM87A,
LZTS1, MAPRE3, SIDT2, PTPRJ, TMEM123, SULT1A3, TMEM126A, PGAP2, PPIF, RIIAD1, RPS26, IFI30, AGAP3, RBP1, SERPINH1, CAPG, SNRPF, RGS7BP, KLHL12, NR2E1, TRIAP1, UBL4A, PPP1R12B, IGFBP2, DLX5,
HIF1A, CMPK1, MRPL48, NUCB1, RAB1C, MRPL24, LRWD1, SNUPN, RPRML, PTS, RPL11, SERPINF2, TAF6L, GBP5, UBXN6, TMEM143, NEUROD6, CWC15, ARHGAP5, TPM1, SMIM11, CCDC90B, SLC27A4, CLMP, SLX1A,
RNF39, ALS2CL, SNX12, CUEDC2, EGFL7, MFGE8, FMO1, SLC39A11, CDH13, CNTN1, IRGQ, ARL4D, FZD3, TMCO6, RCC2, LRG1, SLC61A1, COQ4, DOK3, PCDH7, ITCH, TRAF3, ROM1, NOP10, TSPAN33,
SCMH1, INHA, TAGLN2, CEBPA, BCAN, BTG2, UBB, RDX, FCER1G, GSTO1, TSPAN31, NUDT1, EIF4EBP1, ERN1, GMPS, LRCH4, SGMS1, HADH, RRAGD, HECTD3, GLRA2, DDA1, SMIM12, CCNE1, GRIN2B,
GPR85, SERF2, CLK2, TUBD1, HOPX, NSMCE4A, ATRNL1, RPS28, THRB, FIBCD1, ANP32E, MRC1, RXFP1, DNM3, ARHGAP9, NXPH2, CTDSP2, DRC1, AEN, PSENEN, APRT, DGKB, FIS1, GPR55, ESRRA,
HNRNPH3, CCDC13, SORBS3, TNR, SUGT1, NPTXR, TMEM101, PPP4C, PBXIP1, OPALIN, COQ10B, SKAP2, PCDHB3, MYL6, EIF4EBP3, PYGM, SESN3, EVI2A, RHEBL1, ACOT2, IGSF8, LRRC10B, ZFP36L1, RIMS4, SERTAD1,
AVPI1, RAB33A, RNF121, COX7A2L, LRRIQ1, RSL1D1, FAP, TCP11L1, GSTO2, ISYNA1, TRAPPC4, BRD7, SPATA2L, IGFBP5, RUVBL2, SLC24A2, NPTN, MAPKBP1, LRRC8B, WWC1, CPT2, KCNG2, CD274, FGF14, ACOT8,
NTF3, DPYSL4, SOD1, SAMD12, UAP1, SNRPA1, CSTB, ZDHHC16, COX7A1, TIMM13, BOLA1, LENG9, KDM6B, PRR14, UIMC1, TNNC1, HMGCS1, SULT2B1, TEX30, DPP10, COMMD1, WNT6, RNF11, FRMD3, ALKBH6,
COL1A1, GNAQ, DNAJB11, YBX2, FAM171B, ZKSCAN3, TRIB1, MRPL22, CCS, B4GALT7, ZC3HC1, SARS2, RAB1B, DUSP1, PSMA2, RAB37, HIPK2, BAX, SH3BGRL3, DUSP6, SLC16A11, NFIX, OTOF, SULT1A1, CST3,
NDUFA1, SOX8, IFITM3, FAM89B, NTSR2, CORO6, COX6B2, POFUT2, AGO2, GPR135, MFSD12, SDHAF3, IFITM2, TMA7, FAM20A, KCNT2, MAPK1, PDS5B, MSMP, TRADD, ARAP2, ZDHHC13, WDR83OS, WDFY1, DGKH,
CTSL, GRIN2A, TAF1B, SLC35B1, NELFE, ARPC3, CACNA2D1, ADAP1, PDCD2, FBXO5, CACNB4, REP15, LMLN, SLC35G1, RSAD1, NGF, TGFB1, PNPLA2, FAM8A1, ADI1, RPL18A, PLXDC1, RRAGB, TSC22D3, RAB24,
FITM2, AKR1A1, PTPN4, TMEM229B, VTCN1, XKR6, SCCPDH, KLHL11, GNAI1, LSAMP, BBS7, PLAT, UBALD2, SIVA1, RPL26L1, HHATL, NPY2R, PPP1R14B, LRRC49, SPRY2, ECM1, TMEM160, NDUFA5, G3BP2, ARL6IP1,
CD164, INCA1, SLC13A4, ANAPC13, HMGN2, RGS6, FAM181A, PKD2, ZFR, MEX3D, GBA2, TSSK6, HTRA1, ADIPOR1, ZDHHC23, PPAN-P2RY11, NUBP2, TNFRSF25, FABP5P3, CHP1, SLC39A1, TOX3, MLLT11, GFAP, GPX7,
ARL8B, HIPK1, FAM107A, IFT22, MMP2, COX7A2, ACOT1, CXADR, IRF2BP2, PRDX1, ELN, TMEM219, USP12, MIB1, MPND, SYT2, GLYCAM1, CLCN3, GABRB2, ECI1, UXS1, HIVEP1, GLG1, NOP16, PRG4,
LACTB, TSPAN14, KCNC3, STAC2, KPNA1, IGF1R, GADD45B, POLD4, RILPL2, CYP27A1, GPR183, AKAP6, JAZF1, PSMC4, PIGT, GFOD1, AGT, MAP1A, ANXA3, GDAP1, HCAR1, UQCRH, TSPAN17, MRPS21, RDH5,
UBXN10, C1QL1, AIFM2, S100A1, BTD, RBM22, IER2, SPRYD4, ATP6AP1L, PSMC5, TBCA, CORT, BAK1, SESN2, EMC9, SNHG3, SOS2, GPRC5B, SNTG2, RAB40B, MAGOH, SNURF, HES1, FAM204A, OPA1,
DMPK, MRPL51, P2RY12, ABI2, DCAKD, ABHD2, DCUN1D5, TUBB2A, EGR4, PGLS, PRKAR2A, CGGBP1, PDHB, BTN2A2, WDR55, COX6C, MPLKIP, NEBL, ARV1, IDNK, PSMA5, HAGHL, MRPS18C, GPRASP2, NDUFB6,
SIRT7, BEX2, SYT10, CD302, RPS8, ADCY1, PABPC5, UNC5B, CALN1, PIH1D1, PTGDS, PLCXD3, CTSV, DIRAS2, PPP1CB, S100A11, ST3GAL6, TRAF7, HEXIM1, CD276, NPRL2, NAB2, GNG3, SLC35A5, SMOC2,
NPY, IGF2, FBXO30, NAA40, CDK16, SLC37A4, ARHGDIG, NME6, CCDC92, PIM2, GPT2, NECAP2, GJA4, MLIP, CXCL14, ZCCHC12, OSGEP, SSBP1, SUCLG1, UFSP2, KCNMA1, CPSF6, DYNLRB1, FCF1, ALOX12B,
CD68, ATP1B2, FABP7, TAOK1, RBAK, NPTX1, ATP6V1G1, DEAF1, SORL1, RRAD, MED10, PTPRT, DIO2, CHRM4, INSL3, BCL2L12, PCGF6, CFAP45, ATF4, COQ5, ERF, SPOCK2, NDUFS3, CTSK, TMEM252,
COX16, CREB5, DNAJB5, CAPZA2, USP46, BPTF, LSS, ITGB1, IMPA1, CAP2, SH3BP1, ARL3, GLRX5, RPL26, ERH, RMDN2, MSANTD3, GIN1, SPPL2B, CLTB, SULT1A2, PPM1L, TMEM230, ATP2B3, TMEM232,
CLU, RSU1, DCST1, TRPV2, ADPGK, KIN, UBL5, LIMS2, S100A4, MSMO1, RPL18, CISD3, PRCC, KCNH5, TTYH1, RPS19, NUPR1, SCHIP1, C1QA, TRAIP, SIRT4, CCNA1, PRMT6, APOE, SLC2A3,
POLR1C, CSRNP2, IGLON5

Gene set: RNA sequ from miR29 downregulation in adul mice.
